HP_VENTILATOR_DEPENDENCE_WITH_INABILITY_TO_WEAN
Homo sapiens, MSigDB 2026.2.Hs, Human Phenotype Ontology

Ventilator dependence with inability to wean

Exact source: HP:0005946

Members (7):
- ALAD (aminolevulinate dehydratase)
- DST (dystonin)
- FDXR (ferredoxin reductase)
- IGHMBP2 (immunoglobulin mu DNA binding protein 2)
- MT-TE (mitochondrially encoded tRNA glutamic acid)
- TRMU (tRNA mitochondrial 2-thiouridylase)
- UNC13A (unc-13 homolog A)
